# RTN1

Organism: Homo sapiens
Source: miEAA, NPInter mature

microRNAs (167):
hsa-miR-599, hsa-miR-195-3p, hsa-miR-302a-3p, hsa-miR-3666, hsa-miR-944, hsa-miR-548e-3p, hsa-miR-1260a, hsa-miR-759, hsa-miR-548g-3p, hsa-miR-1289, hsa-miR-541-3p, hsa-miR-302c-3p, hsa-miR-518a-3p, hsa-miR-1224-3p, hsa-miR-519d-3p, hsa-miR-152-3p, hsa-miR-3146, hsa-miR-381-3p, hsa-miR-29b-2-5p, hsa-miR-198, hsa-miR-624-3p, hsa-miR-3148, hsa-miR-30a-3p, hsa-miR-2113, hsa-miR-300,
hsa-miR-19a-3p, hsa-miR-491-3p, hsa-miR-4262, hsa-miR-561-3p, hsa-miR-519b-3p, hsa-miR-196a-3p, hsa-miR-1297, hsa-miR-563, hsa-miR-2052, hsa-miR-579-3p, hsa-miR-222-3p, hsa-miR-1283, hsa-miR-527, hsa-miR-136-3p, hsa-miR-548o-3p, hsa-miR-369-3p, hsa-miR-126-3p, hsa-miR-140-3p, hsa-miR-33b-3p, hsa-miR-449b-3p, hsa-miR-664a-3p, hsa-miR-4282, hsa-miR-548n, hsa-miR-634, hsa-miR-576-3p,
hsa-miR-374b-3p, hsa-miR-590-3p, hsa-miR-497-3p, hsa-miR-934, hsa-miR-3167, hsa-miR-628-3p, hsa-miR-493-3p, hsa-miR-181c-3p, hsa-miR-454-3p, hsa-miR-526b-3p, hsa-miR-424-3p, hsa-miR-30d-3p, hsa-miR-148a-3p, hsa-miR-187-3p, hsa-miR-655-3p, hsa-miR-1179, hsa-miR-581, hsa-miR-221-3p, hsa-miR-1323, hsa-miR-3065-3p, hsa-miR-125b-2-3p, hsa-miR-34a-3p, hsa-miR-802, hsa-miR-16-1-3p, hsa-miR-32-3p,
hsa-miR-548t-5p, hsa-miR-132-3p, hsa-miR-302b-3p, hsa-miR-30b-3p, hsa-miR-1246, hsa-miR-409-3p, hsa-miR-301b-3p, hsa-miR-499a-3p, hsa-miR-520a-3p, hsa-miR-520g-3p, hsa-miR-4295, hsa-miR-19b-2-5p, hsa-miR-212-3p, hsa-miR-181b-5p, hsa-miR-509-3-5p, hsa-miR-20b-3p, hsa-miR-3140-3p, hsa-miR-586, hsa-miR-1284, hsa-miR-101-3p, hsa-miR-532-3p, hsa-miR-622, hsa-miR-33a-3p, hsa-miR-3157-5p, hsa-miR-29a-3p,
hsa-miR-888-3p, hsa-miR-2117, hsa-miR-556-3p, hsa-miR-1290, hsa-miR-15b-3p, hsa-miR-519c-3p, hsa-miR-301a-3p, hsa-miR-30c-1-3p, hsa-miR-875-3p, hsa-miR-217-5p, hsa-miR-302e, hsa-miR-106b-3p, hsa-miR-130a-3p, hsa-miR-876-3p, hsa-miR-548u, hsa-miR-181d-5p, hsa-miR-548d-3p, hsa-miR-548k, hsa-miR-372-3p, hsa-miR-93-3p, hsa-miR-3143, hsa-miR-154-3p, hsa-miR-1278, hsa-miR-181a-3p, hsa-miR-4264,
hsa-miR-382-3p, hsa-miR-548a-3p, hsa-miR-3180-3p, hsa-miR-380-3p, hsa-miR-130b-3p, hsa-miR-548x-3p, hsa-miR-519a-3p, hsa-miR-514b-3p, hsa-miR-520c-3p, hsa-miR-1260b, hsa-miR-302d-3p, hsa-miR-582-3p, hsa-miR-15a-3p, hsa-miR-509-3p, hsa-miR-525-3p, hsa-miR-520d-3p, hsa-miR-520e-3p, hsa-miR-1279, hsa-miR-607, hsa-miR-26b-3p, hsa-miR-641, hsa-miR-20a-3p, hsa-miR-373-3p, hsa-miR-1245a, hsa-miR-19b-1-5p,
hsa-miR-524-3p, hsa-miR-1288-3p, hsa-miR-514a-3p, hsa-miR-629-3p, hsa-miR-30e-3p, hsa-miR-144-3p, hsa-miR-4307, hsa-miR-520b-3p, hsa-miR-548f-3p, hsa-miR-96-3p, hsa-miR-543, hsa-miR-194-5p, hsa-miR-1226-3p, hsa-miR-26a-2-3p, hsa-miR-148b-3p, hsa-miR-4465, hsa-miR-942-5p
